microRNA set: Pabpc5
Species: Mus musculus
Database: miEAA, miRTarBase mature

microRNAs (4):
- mmu-miR-17-5p
- mmu-miR-3112-5p
- mmu-miR-335-3p
- mmu-miR-376b-3p
